# succinate-semialdehyde dehydrogenase [NAD(P)+] activity

Organism: Rattus norvegicus
Source: Gene Ontology annotations
Aspect: molecular function
Evidence codes: IEA electronic annotation

Catalysis of the reaction: succinate semialdehyde + NAD(P)+ + H2O = succinate + NAD(P)H + H+.

Genes annotated directly (1):
- Aldh5a1 (aldehyde dehydrogenase 5 family, member A1): enables, IEA

Further genes annotated to more specific terms (1):
- Aldh2 (aldehyde dehydrogenase 2 family member)

Identifier: GO:0009013
Parent terms: is a oxidoreductase activity, acting on the aldehyde or oxo group of donors, NAD or NADP as acceptor
Child terms with annotated genes: succinate-semialdehyde dehydrogenase (NAD+) activity (2)
